Organism: Mus musculus
Source: Alliance of Genome Resources curated wild-type expression (part 7 of 11)
Aspect: anatomical structure
Further genes annotated only to more specific terms: 830

Genes expressed here, continued:
- Igsf11: (TS28, knock-in reporter) PMID:24194600
- Notch1: (TS28, RT-PCR); (TS20, RNA in situ) PMID:1764995; 5 more
- Porcn: (TS23, RNA in situ) PMID:21267068
- Elf2: (TS23, RNA in situ) PMID:16602821; (TS28, RNA in situ) PMID:16602821; 2 more
- Nedd4l: (TS19, RNA in situ) PMID:16602821; (TS23, RNA in situ) PMID:16602821; 1 more
- Nog (noggin): (TS17, RNA in situ) PMID:19393343
- Sox13: (TS21, immunohistochemistry) PMID:15896852; (TS18, RNA in situ) PMID:15618518; 2 more
- Ciita (class II transactivator): (TS23, RNA in situ) PMID:16602821; (TS19, RNA in situ) PMID:16602821; 1 more
- Cul5: (TS22, knock-in reporter) PMID:30269386; (TS19, knock-in reporter) PMID:30269386; 2 more
- Kdr: (TS20, RNA in situ) PMID:8423988; (TS24, RT-PCR) PMID:26646502; 6 more
- Galk2: (TS22, RNA in situ) PMID:14681479
- Jag1: (TS28, RNA in situ) PMID:16602821; (TS19, RNA in situ) PMID:9108364; 5 more
- Trim2: (TS19, RNA in situ) PMID:16602821; (TS21, RNA in situ) PMID:15618518; 4 more
- Lima1: (TS28, knock-in reporter) PMID:24194600
- Foxg1: (TS21, RNA in situ) PMID:15618518
- Ache (acetylcholinesterase): (TS22, RNA in situ) PMID:14681479; (TS28, RT-PCR)
- Irak4: (TS28, RNA in situ) PMID:16602821; (TS23, RNA in situ) PMID:16602821; 1 more
- Flt1: (TS20, RT-PCR) PMID:26646502; (TS28, RT-PCR); 7 more
- Ciao1: (TS21, RNA in situ) PMID:15618518
- Mkln1: (TS22, RNA in situ) PMID:17049906
- Calu: (TS23, RNA in situ) PMID:16602821; (TS22, RNA in situ) PMID:22178608; 5 more
- Sfrp4: (TS22, RNA in situ) PMID:14681479
- Il11ra2: (TS20, RNA in situ) PMID:1283314
- Cd79b: (TS28, RT-PCR)
- Aatf: (TS19, RNA in situ) PMID:16602821; (TS28, RNA in situ) PMID:16602821; 2 more
- Cntnap5b: (TS23, RNA in situ) PMID:18949514
- Pdlim3: (TS27, RNA in situ) PMID:15618518; (TS17, RNA in situ) PMID:15618518; 1 more
- Pde3b (phosphodiesterase 3B, cGMP-inhibited): (TS22, RNA in situ) PMID:14681479
- Plekhb1: (TS28, RNA in situ) PMID:16602821; (TS23, RNA in situ) PMID:16602821; 1 more
- Plin4: (TS28, knock-in reporter) PMID:24194600
- Dll3: (TS17, RNA in situ) PMID:16766699; (TS17, RNA in situ) PMID:11118901
- Eef1a2: (TS23, RNA in situ) PMID:16602821; (TS28, RT-PCR); 2 more
- Slc6a13: (TS28, RT-PCR)
- Higd2a: (TS28, knock-in reporter) PMID:24194600
- Mir26b: (TS28, northern) PMID:15845075; (TS27, northern) PMID:15845075
- Agtr1a: (TS28, RNA in situ) PMID:16602821; (TS19, RNA in situ) PMID:16602821; 1 more
- Msx2: (TS20, knock-in reporter) PMID:12874124; (TS19, RNA in situ); 1 more
- Nme1 (NME/NM23 nucleoside diphosphate kinase 1): (TS26, RNA in situ) PMID:16082520; (TS21, RNA in situ) PMID:16082520; 10 more
- Hmgb1: (TS21, RNA in situ) PMID:15618518
- C2cd2: (TS22, RNA in situ) PMID:12466854
- Mybbp1a: (TS19, RNA in situ) PMID:20059953; (TS17, RNA in situ) PMID:20059953; 1 more
- Hmga1: (TS20, RNA in situ) PMID:8957086
- Bcl2: (TS20, immunohistochemistry) PMID:8030757; (TS28, RT-PCR)
- Id4: (TS19, RNA in situ) PMID:37298722; (TS19, RNA in situ) PMID:8989524; 7 more
- 1810015C11Rik: (TS23, RNA in situ) PMID:16602821; (TS19, RNA in situ) PMID:16602821; 1 more
- Inpp5f: (TS20, RNA in situ) PMID:15964807; (TS19, RNA in situ) PMID:21424340; 1 more
- Gm20186: (TS22, RNA in situ) PMID:14681479
- Xiap: (TS28, RT-PCR)
- Wnt1: (TS23, RNA in situ) PMID:16602821; (TS21, RNA in situ) PMID:23648512; 43 more
- Nisch: (TS23, RNA in situ) PMID:16602821; (TS19, RNA in situ) PMID:16602821; 1 more
- Vopp1: (TS28, knock-in reporter) PMID:24194600
- Cemip: (TS23, RNA in situ) PMID:16602821; (TS28, RNA in situ) PMID:16602821; 1 more
- Acly: (TS22, RNA in situ) PMID:14681479
- Man2b2: (TS22, RNA in situ) PMID:14681479
- Mir103-1 (microRNA 103-1): (TS17, RNA in situ) PMID:20558326; (TS20, RNA in situ) PMID:20558326
- Lmx1a: (TS24, RT-PCR) PMID:39117691; (TS22, RNA in situ) PMID:12351192; 24 more
- Gars1: (TS22, RNA in situ) PMID:14681479
- Rgs9: (TS28, RNA in situ) PMID:16602821; (TS19, RNA in situ) PMID:16602821; 1 more
- Tubb3: (TS28, RT-PCR) PMID:20466094; (TS21, immunohistochemistry) PMID:24214099; 19 more
- Rtl1 (retrotransposon Gaglike 1): (TS20, RT-PCR) PMID:33484574; (TS27, RT-PCR) PMID:33484574; 6 more
- Mthfr: (TS19, RNA in situ) PMID:16602821; (TS23, RNA in situ) PMID:16602821; 2 more
- Gm10413: (TS23, RNA in situ) PMID:21267068
- Adam10: (TS26, RNA in situ) PMID:10958785; (TS23, immunohistochemistry) PMID:23955337
- Ovol1: (TS28, knock-in reporter) PMID:24194600
- Rbp1: (TS28, RNA in situ) PMID:16602821; (TS19, RNA in situ) PMID:16602821; 1 more
- Azi2: (TS19, RNA in situ) PMID:16602821; (TS23, RNA in situ) PMID:16602821; 1 more
- Slc45a3: (TS22, RNA in situ) PMID:14681479; (TS23, RNA in situ) PMID:21267068
- Mki67: (TS20, immunohistochemistry) PMID:17111379; (TS19, immunohistochemistry) PMID:18196597; 4 more
- Pou3f3: (TS22, RNA in situ) PMID:14681479; (TS27, RNA in situ) PMID:15618518; 1 more
- Abcg2: (TS28, knock-in reporter) PMID:24194600
- Hoxa3: (TS28, RT-PCR)
- Gata2: (TS21, RNA in situ) PMID:15618518; (TS22, RNA in situ) PMID:14681479; 7 more
- Larp7 (La ribonucleoprotein 7, transcriptional regulator): (TS27, RNA in situ) PMID:16033648
- Prpf38b: (TS28, knock-in reporter) PMID:24194600
- Slc16a14: (TS22, RNA in situ) PMID:14681479; (TS23, RNA in situ) PMID:21267068
- Rxrg: (TS22, RNA in situ) PMID:14681479; (TS22, RNA in situ) PMID:9682978; 1 more
- Lims1 (LIM and senescent cell antigen-like domains 1): (TS23, RNA in situ) PMID:16602821; (TS19, RNA in situ) PMID:16602821; 1 more
- Ece2 (endothelin converting enzyme 2): (TS23, RNA in situ) PMID:21267068
- Rev3l: (TS28, knock-in reporter) PMID:24194600; (TS22, RNA in situ) PMID:14681479; 1 more
- Cdc45: (TS23, RNA in situ) PMID:16602821; (TS28, RT-PCR) PMID:14614146; 2 more
- Sdhc: (TS22, RNA in situ) PMID:14681479; (TS22, RNA in situ) PMID:17626619
- Ca12: (TS28, RNA in situ) PMID:16602821
- Gyg1: (TS22, RNA in situ) PMID:14681479
- Cmtr2: (TS28, knock-in reporter) PMID:24194600
- Gcat: (TS22, RNA in situ) PMID:14681479
- Nf1: (TS28, RT-PCR)
- Cd200: (TS19, RNA in situ) PMID:16602821; (TS28, RNA in situ) PMID:16602821; 1 more
- Eed: (TS28, RNA in situ) PMID:16602821; (TS19, RNA in situ) PMID:16602821; 1 more
- Vcl (vinculin): (TS28, RT-PCR)
- Rbmxl1: (TS27, RNA in situ) PMID:16033648
- Ckm (creatine kinase, muscle): (TS22, RNA in situ) PMID:14681479
- Mycl: (TS27, RNA in situ) PMID:15618518; (TS21, RNA in situ) PMID:15618518; 3 more
- Akap12: (TS28, RNA in situ) PMID:16602821; (TS23, RNA in situ) PMID:16602821; 1 more
- Slc1a2: (TS26, RNA in situ) PMID:8601800; (TS23, RNA in situ) PMID:21267068; 2 more
- Rbm39: (TS19, RNA in situ) PMID:16602821; (TS28, RNA in situ) PMID:16602821; 2 more
- Mns1: (TS28, RT-PCR)
- Aspa: (TS28, RNA in situ) PMID:16602821; (TS23, RNA in situ) PMID:16602821; 1 more
- Ube3c: (TS22, RNA in situ) PMID:14681479; (TS20, knock-in reporter) PMID:24194600
- Lasp1: (TS21, RNA in situ) PMID:15618518; (TS27, RNA in situ) PMID:15618518
- Cort: (TS28, RNA in situ) PMID:16602821; (TS19, RNA in situ) PMID:16602821; 1 more
- Sp7: (TS27, RNA in situ) PMID:15618518
- Adrb3: (TS19, RNA in situ) PMID:16602821; (TS23, RNA in situ) PMID:16602821; 1 more
- Taf15: (TS27, RNA in situ) PMID:16033648
- Htt (huntingtin): (TS22, RNA in situ) PMID:8528205; (TS20, RNA in situ) PMID:8528205
- Rab11fip4: (TS23, RNA in situ) PMID:21267068
- Mcm3ap: (TS23, RNA in situ) PMID:21267068; (TS22, RNA in situ) PMID:12466854
- Ahcyl2: (TS22, RNA in situ) PMID:14681479
- Pnpla6: (TS28, RNA in situ) PMID:10640712
- Uqcrc2: (TS22, RNA in situ) PMID:14681479
- Tmem131l: (TS22, RNA in situ) PMID:14681479
- Ostf1: (TS28, western) PMID:28936620
- Casc3: (TS28, knock-in reporter) PMID:24194600
- BC031181: (TS23, RNA in situ) PMID:16602821; (TS28, RNA in situ) PMID:16602821; 1 more
- Trmt9b: (TS28, RNA in situ) PMID:16602821; (TS23, RNA in situ) PMID:16602821; 1 more
- Ppef1 (protein phosphatase with EF hand calcium-binding domain 1): (TS21, RNA in situ) PMID:9215685
- Hccs: (TS28, RT-PCR)
- Ctnnb1: (TS22, RNA in situ) PMID:14681479; (TS19, RNA in situ) PMID:20059953; 3 more
- Kcnj9: (TS19, RNA in situ) PMID:16602821; (TS23, RNA in situ) PMID:16602821; 2 more
- Esco2: (TS22, RNA in situ) PMID:14681479
- Ash2l: (TS19, RNA in situ) PMID:20059953; (TS17, RNA in situ) PMID:20059953
- Elob: (TS19, RNA in situ) PMID:20059953
- Gga1: (TS28, knock-in reporter) PMID:24194600
- Nxf7 (nuclear RNA export factor 7): (TS27, RNA in situ) PMID:16033648
- Rad1: (TS28, knock-in reporter) PMID:24194600
- Srsf11: (TS27, RNA in situ) PMID:16033648
- Hat1: (TS23, RNA in situ) PMID:21267068
- Gtf2e1 (general transcription factor II E, polypeptide 1 (alpha subunit)): (TS22, RNA in situ) PMID:14681479
- Acsl4 (acyl-CoA synthetase long-chain family member 4): (TS23, RNA in situ) PMID:21267068; (TS22, RNA in situ) PMID:14681479
- Hjurp: (TS23, RT-PCR) PMID:21858141
- Snrk (SNF related kinase): (TS19, RNA in situ) PMID:16602821; (TS28, RNA in situ) PMID:16602821; 1 more
- Blk (Blk proto-oncogene, Src family tyrosine kinase): (TS23, RNA in situ) PMID:16602821; (TS19, immunohistochemistry); 2 more
- Pcyt1b: (TS22, RNA in situ) PMID:14681479; (TS28, RNA in situ) PMID:16602821; 4 more
- Glrx3: (TS28, knock-in reporter) PMID:24194600
- Naxe: (TS19, RNA in situ) PMID:16602821; (TS23, RNA in situ) PMID:16602821; 1 more
- Xrcc1: (TS28, RT-PCR)
- Art1: (TS22, RNA in situ) PMID:14681479
- Foxe3: (TS20, RNA in situ) PMID:22002806; (TS22, RNA in situ) PMID:14681479; 2 more
- Aff1: (TS22, RNA in situ) PMID:14681479
- Cyp17a1 (cytochrome P450, family 17, subfamily a, polypeptide 1): (TS27, immunohistochemistry) PMID:7588260; (TS28, immunohistochemistry) PMID:7588260; 1 more
- Spred2: (TS17, knock-in reporter) PMID:20882678; (TS19, knock-in reporter) PMID:20882678
- Pla2g7: (TS22, RNA in situ) PMID:14681479
- Htra1: (TS23, RT-PCR) PMID:15557215; (TS20, immunohistochemistry) PMID:15557215; 1 more
- Mgat3: (TS22, RNA in situ) PMID:14681479
- Ppil4: (TS27, RNA in situ) PMID:16033648
- Lyn: (TS19, immunohistochemistry); (TS17, immunohistochemistry); 1 more
- Sgta: (TS28, knock-in reporter) PMID:24194600
- Hddc3: (TS28, knock-in reporter) PMID:24194600; (TS23, RNA in situ) PMID:16602821; 2 more
- Piezo1: (TS17, RNA in situ) PMID:36069933
- Ube2g2: (TS22, RNA in situ) PMID:14681479
- Ecel1: (TS28, RNA in situ) PMID:16602821; (TS23, RNA in situ) PMID:16602821; 1 more
- Tctn2 (tectonic family member 2): (TS19, RNA in situ) PMID:16602821; (TS28, RNA in situ) PMID:16602821; 1 more
- Scrn1: (TS23, RNA in situ) PMID:16602821; (TS28, RNA in situ) PMID:16602821; 1 more
- Celsr1: (TS28, RNA in situ) PMID:11850187
- Rbmy: (TS27, RNA in situ) PMID:16033648
- Epha2: (TS23, RNA in situ) PMID:16602821; (TS28, RNA in situ) PMID:16602821; 1 more
- Zic5: (TS17, RNA in situ) PMID:15618518; (TS17, RNA in situ) PMID:15736266; 4 more
- Cdr2: (TS23, RNA in situ) PMID:16602821; (TS28, RNA in situ) PMID:16602821; 1 more
- Gch1: (TS21, RT-PCR) PMID:17394463; (TS20, RT-PCR) PMID:17394463; 3 more
- Rundc1 (RUN domain containing 1): (TS23, RNA in situ) PMID:16602821; (TS19, RNA in situ) PMID:16602821; 1 more
- Cdkn2b: (TS23, RNA in situ) PMID:16602821; (TS28, RNA in situ) PMID:16602821; 1 more
- E2f8: (TS28, RNA in situ) PMID:16602821; (TS23, RNA in situ) PMID:16602821; 1 more
- Nrdc: (TS24, RNA in situ) PMID:9479496; (TS20, RNA in situ) PMID:9479496
- Timm10b: (TS28, knock-in reporter) PMID:24194600
- Dpysl4: (TS22, RNA in situ) PMID:14681479
- Dok6: (TS23, RNA in situ) PMID:21267068
- Sik1: (TS28, knock-in reporter) PMID:24194600; (TS22, RNA in situ) PMID:14681479
- Skor2: (TS20, immunohistochemistry) PMID:18522874
- Adgrb2: (TS28, knock-in reporter) PMID:24194600
- Qki (quaking, KH domain containing RNA binding): (TS27, RNA in situ) PMID:16033648
- Abcd3: (TS22, RNA in situ) PMID:14681479
- Washc5 (WASH complex subunit 5): (TS23, RNA in situ) PMID:21267068
- Oaz1: (TS28, RT-PCR)
- Ryr2: (TS28, RNA in situ) PMID:10788707
- Slitrk1: (TS28, western) PMID:18794888; (TS28, knock-in reporter) PMID:24194600; 1 more
- Cdc6: (TS28, RNA in situ) PMID:16602821; (TS23, RNA in situ) PMID:16602821; 1 more
- Gabpb1: (TS20, RNA in situ) PMID:15656975; (TS17, RNA in situ) PMID:15656975
- Marcksl1: (TS19, RNA in situ) PMID:16602821; (TS17, RNA in situ) PMID:8700893; 3 more
- Clybl: (TS22, RNA in situ) PMID:14681479
- Snw1: (TS22, RNA in situ) PMID:14681479
- Gadd45g: (TS22, RNA in situ) PMID:14681479; (TS17, RNA in situ) PMID:21843656
- Bdh1: (TS22, RNA in situ) PMID:14681479
- Atp6v0d1: (TS28, RT-PCR)
- Ptprm: (TS22, RNA in situ) PMID:14681479
- Ckmt1: (TS28, RNA in situ) PMID:16602821; (TS23, RNA in situ) PMID:16602821; 2 more
- Tmem256: (TS28, knock-in reporter) PMID:24194600
- Pdpk1 (3-phosphoinositide dependent protein kinase 1): (TS28, RNA in situ) PMID:16602821; (TS23, RNA in situ) PMID:16602821
- Tm7sf2: (TS22, RNA in situ) PMID:14681479
- Galnt3: (TS22, RNA in situ) PMID:14681479
- Snd1: (TS27, RNA in situ) PMID:16033648
- Slc1a6: (TS23, RNA in situ) PMID:16602821; (TS28, RNA in situ) PMID:16602821; 1 more
- Glul: (TS22, RNA in situ) PMID:14681479
- Dtx4 (deltex 4, E3 ubiquitin ligase): (TS19, RNA in situ) PMID:16602821; (TS23, RNA in situ) PMID:16602821; 1 more
- Cyp51: (TS22, RNA in situ) PMID:14681479
- Slc25a25: (TS28, knock-in reporter) PMID:24194600
- Elfn2: (TS28, knock-in reporter) PMID:24194600
- Zfp2: (TS23, RNA in situ) PMID:21267068; (TS20, RNA in situ) PMID:3409867
- Rnpepl1: (TS19, RNA in situ) PMID:16602821; (TS28, RNA in situ) PMID:16602821; 1 more
- Mbd6: (TS28, knock-in reporter) PMID:24194600
- Zdhhc8: (TS28, RT-PCR) PMID:14614146
- Srek1ip1: (TS27, RNA in situ) PMID:16033648
- Usp9x: (TS28, RT-PCR) PMID:9384609; (TS20, RNA in situ) PMID:9178254; 1 more
- Mapk1: (TS28, RT-PCR); (TS22, RNA in situ) PMID:14681479
- Rtn4rl2: (TS28, RNA in situ) PMID:14664809
- Ccndbp1: (TS28, RT-PCR)
- Uqcr10: (TS22, RNA in situ) PMID:14681479
- Os9: (TS22, RNA in situ) PMID:14681479
- Kirrel2: (TS23, RNA in situ) PMID:21267068; (TS20, RNA in situ) PMID:15927725; 1 more
- G2e3: (TS22, knock-in reporter) PMID:18511420
- Slc2a4: (TS28, RT-PCR)
- Cab39l: (TS23, RNA in situ) PMID:16602821; (TS28, RNA in situ) PMID:16602821; 1 more
- Exoc6: (TS23, RNA in situ) PMID:21267068
- Hace1: (TS19, RNA in situ) PMID:16602821; (TS23, RNA in situ) PMID:16602821; 1 more
- Gpr37: (TS23, RNA in situ) PMID:16602821; (TS28, RNA in situ) PMID:16602821; 1 more
- Mir128-2: (TS28, northern) PMID:15845075; (TS27, northern) PMID:15845075
- C130057M05Rik: (TS23, RNA in situ) PMID:16602821; (TS28, RNA in situ) PMID:16602821
- Rfxank: (TS19, RNA in situ) PMID:16602821; (TS23, RNA in situ) PMID:16602821; 1 more
- Pck2: (TS22, RNA in situ) PMID:14681479
- Scd1: (TS22, RNA in situ) PMID:14681479
- Klf6 (Kruppel-like transcription factor 6): (TS21, RNA in situ) PMID:15618518; (TS27, RNA in situ) PMID:11472850; 1 more
- Fzd8: (TS17, RNA in situ) PMID:35831952; (TS22, RNA in situ) PMID:14681479; 3 more
- Apoe: (TS28, RT-PCR); (TS23, RNA in situ) PMID:16602821; 3 more
- Pcyt2: (TS22, RNA in situ) PMID:14681479
- Dppa3: (TS19, RNA in situ) PMID:16602821; (TS28, RNA in situ) PMID:16602821; 1 more
- Mir26a-2: (TS27, northern) PMID:15845075; (TS28, northern) PMID:15845075
- Grk5: (TS28, knock-in reporter) PMID:24194600
- Tle3: (TS24, RNA in situ) PMID:8892234; (TS22, RNA in situ) PMID:14681479
- Prr12: (TS23, RNA in situ) PMID:16602821; (TS28, RNA in situ) PMID:16602821; 1 more
- Parp8: (TS28, knock-in reporter) PMID:24194600
- Kdm5b: (TS21, RNA in situ) PMID:15618518
- Rasa3 (RAS p21 protein activator 3): (TS28, knock-in reporter) PMID:24194600
- Eif1b (eukaryotic translation initiation factor 1B): (TS28, knock-in reporter) PMID:24194600
- Nrsn2: (TS28, western) PMID:16527258
- Nipbl: (TS22, RNA in situ) PMID:14681479
- Hk1: (TS22, RNA in situ) PMID:14681479; (TS22, RNA in situ) PMID:17626619
- Mboat7: (TS22, RNA in situ) PMID:14681479
- C130051G18Rik: (TS19, RNA in situ) PMID:16602821; (TS28, RNA in situ) PMID:16602821; 1 more
- Trim35: (TS21, RNA in situ) PMID:15618518; (TS17, RNA in situ) PMID:15618518
- Ackr1: (TS23, RNA in situ) PMID:16602821; (TS19, RNA in situ) PMID:16602821; 2 more
- Mab21l1: (TS20, RNA in situ) PMID:10349626; (TS20, RNA in situ) PMID:10556287; 4 more
- Ccr4: (TS23, RNA in situ) PMID:16602821; (TS19, RNA in situ) PMID:16602821; 1 more
- Frs2: (TS19, RNA in situ) PMID:11335123; (TS18, RNA in situ) PMID:11335123; 2 more
- Rabl2 (RAB, member RAS oncogene family-like 2): (TS28, knock-in reporter) PMID:24194600
- Nsd2: (TS22, RNA in situ) PMID:14681479
- Ntaq1: (TS28, knock-in reporter) PMID:24194600
- Map1b: (TS22, RNA in situ) PMID:23106268; (TS19, RNA in situ) PMID:16602821; 2 more
- Spp1: (TS28, RNA in situ) PMID:16602821; (TS28, knock-in reporter) PMID:24194600
- Tgif1 (TGFB-induced factor homeobox 1): (TS21, RNA in situ) PMID:15618518; (TS23, RNA in situ) PMID:8901052
- Epcip: (TS22, RNA in situ) PMID:14681479
- Dtymk: (TS22, RNA in situ) PMID:14681479
- Ncan: (TS23, RNA in situ) PMID:21267068
- Dynll2: (TS23, RNA in situ) PMID:21267068
- Atp5mc3: (TS22, RNA in situ) PMID:14681479
- Dclre1b: (TS27, RNA in situ) PMID:16033648
- Wasf3: (TS23, RNA in situ) PMID:21267068
- Pgrmc1: (TS22, RNA in situ) PMID:14681479
- mt-Co3: (TS22, RNA in situ) PMID:14681479
- Dnttip1: (TS28, knock-in reporter) PMID:24194600
- Fh1: (TS22, RNA in situ) PMID:17626619; (TS22, RNA in situ) PMID:14681479
- Ctsd: (TS28, RNA in situ) PMID:16602821; (TS23, RNA in situ) PMID:16602821; 1 more
- Mrpl15: (TS19, RNA in situ) PMID:16602821; (TS28, RNA in situ) PMID:16602821; 1 more
- Mcfd2: (TS28, RNA in situ) PMID:16602821; (TS23, RNA in situ) PMID:16602821; 1 more
- Prkcg: (TS28, RT-PCR)
- Slc6a1: (TS22, RNA in situ) PMID:14681479; (TS23, RNA in situ) PMID:21267068; 1 more
- Impdh2: (TS22, RNA in situ) PMID:14681479
- Crabp2 (cellular retinoic acid binding protein II): (TS20, RNA in situ) PMID:1333403; (TS17, RNA in situ) PMID:7780180; 1 more
- Trpv4: (TS28, RNA in situ) PMID:16602821; (TS19, RNA in situ) PMID:16602821; 1 more
- Aldh4a1: (TS22, RNA in situ) PMID:14681479
- Crygb: (TS19, RNA in situ) PMID:16602821; (TS23, RNA in situ) PMID:16602821; 1 more
- Atf7 (activating transcription factor 7): (TS28, RNA in situ) PMID:16602821; (TS23, RNA in situ) PMID:16602821; 1 more
- Ace: (TS28, RT-PCR)
- Hnf1b: (TS22, RNA in situ) PMID:14681479; (TS27, RNA in situ) PMID:15618518; 1 more
- Dalrd3: (TS23, RNA in situ) PMID:21267068
- Pon1: (TS28, RT-PCR)
- Islr2: (TS17, RNA in situ) PMID:18848646; (TS22, RNA in situ) PMID:14681479; 1 more
- Luc7l3 (LUC7-like 3 (S. cerevisiae)): (TS19, RNA in situ) PMID:16602821; (TS23, RNA in situ) PMID:16602821; 1 more
- Mettl22: (TS28, RNA in situ) PMID:16602821; (TS23, RNA in situ) PMID:16602821; 2 more
- Rad21: (TS28, RT-PCR); (TS22, RNA in situ) PMID:14681479
- Fam114a2: (TS22, RNA in situ) PMID:14681479
- Slc5a7: (TS23, RNA in situ) PMID:21267068
- C1ra: (TS28, knock-in reporter) PMID:24194600
- Map3k12: (TS22, RNA in situ) PMID:14681479
- Ptprk: (TS21, immunohistochemistry) PMID:19727691; (TS21, RT-PCR) PMID:19727691; 5 more
- Manf (mesencephalic astrocyte-derived neurotrophic factor): (TS26, RT-PCR) PMID:18718866; (TS28, RT-PCR) PMID:18718866; 7 more
- Ptgdr: (TS28, RT-PCR)
- Ppm1g: (TS28, RT-PCR); (TS17, knock-in reporter) PMID:23723158
- Wdr62: (TS19, RNA in situ) PMID:20729831
- Mir29b-2: (TS28, northern) PMID:15845075; (TS27, northern) PMID:15845075
- Stk36: (TS21, RNA in situ) PMID:10806483
- Fzd7 (frizzled class receptor 7): (TS22, RNA in situ) PMID:14681479; (TS20, RNA in situ) PMID:17582687; 5 more
- Gpam: (TS22, RNA in situ) PMID:14681479
- Atp6v0b (ATPase, H+ transporting, lysosomal V0 subunit B): (TS22, RNA in situ) PMID:14681479
- Xcr1: (TS23, RNA in situ) PMID:16602821; (TS28, RNA in situ) PMID:16602821; 1 more
- Gmpr2: (TS22, RNA in situ) PMID:14681479
- Dusp16: (TS23, RNA in situ) PMID:16602821; (TS22, RNA in situ) PMID:14681479; 2 more
- Hs6st3: (TS22, RT-PCR) PMID:12460940; (TS20, RT-PCR) PMID:12460940; 1 more
- Rora: (TS27, RNA in situ) PMID:15618518; (TS23, RNA in situ) PMID:16602821; 3 more
- Kera: (TS28, RNA in situ) PMID:16602821; (TS19, RNA in situ) PMID:16602821; 1 more
- Slc5a3: (TS22, RNA in situ) PMID:14681479
- Tspyl2: (TS23, RNA in situ) PMID:16602821; (TS19, RNA in situ) PMID:16602821; 1 more
- Fstl3: (TS28, knock-in reporter) PMID:24194600
- Cntn1: (TS22, RNA in situ) PMID:14681479
- Iqsec3: (TS23, RNA in situ) PMID:21267068
- Nmur1: (TS28, knock-in reporter) PMID:24194600
- Camta2: (TS28, knock-in reporter) PMID:24194600
- Zfp57: (TS27, RNA in situ) PMID:15618518
- Esx1: (TS27, RNA in situ) PMID:15618518; (TS21, RNA in situ) PMID:15618518
- Ndufb9 (NADH:ubiquinone oxidoreductase subunit B9): (TS22, RNA in situ) PMID:14681479
- Tnc: (TS22, immunohistochemistry) PMID:7544698; (TS21, immunohistochemistry) PMID:7544698; 4 more
- Stau1: (TS19, RNA in situ) PMID:16602821; (TS27, RNA in situ) PMID:16033648; 2 more
- Rsrp1: (TS28, RNA in situ) PMID:16602821; (TS23, RNA in situ) PMID:16602821; 1 more
- Edar: (TS20, RNA in situ) PMID:12972005
- Mir124a-2: (TS28, northern) PMID:15845075; (TS27, northern) PMID:15845075
- Arpp21: (TS28, RNA in situ) PMID:16602821; (TS23, RNA in situ) PMID:16602821; 1 more
- Fnta (farnesyltransferase, CAAX box, alpha): (TS28, RT-PCR); (TS28, knock-in reporter) PMID:24194600
- Mmp17: (TS22, RT-PCR) PMID:28926609
- Pnliprp1: (TS22, RNA in situ) PMID:14681479
- Sucla2: (TS22, RNA in situ) PMID:17626619; (TS22, RNA in situ) PMID:14681479
- Camk1: (TS19, RNA in situ) PMID:16602821; (TS26, RNA in situ) PMID:17056143; 3 more
- Zfhx2: (TS18, RNA in situ) PMID:15618518; (TS21, RNA in situ) PMID:15618518; 2 more
- Prkci: (TS20, RNA in situ) PMID:16931174; (TS24, RNA in situ) PMID:16931174; 1 more
- Btg1 (BTG anti-proliferation factor 1): (TS28, RNA in situ) PMID:16602821; (TS23, RNA in situ) PMID:16602821; 1 more
- Pafah1b3: (TS23, RNA in situ) PMID:16602821; (TS22, RNA in situ) PMID:14681479; 4 more
- Npy5r: (TS19, RNA in situ) PMID:16602821; (TS28, RNA in situ) PMID:16602821; 1 more
- Med11: (TS28, knock-in reporter) PMID:24194600
- Golga7: (TS28, knock-in reporter) PMID:24194600
- Plxnc1: (TS23, RNA in situ) PMID:32561725; (TS23, RNA in situ) PMID:16602821; 3 more
- Cd248: (TS28, knock-in reporter) PMID:24194600
- Ube3a (ubiquitin protein ligase E3A): (TS23, RNA in situ) PMID:16602821; (TS28, RNA in situ) PMID:16602821; 1 more
- Trbv14: (TS28, RT-PCR)
- Rbm26: (TS27, RNA in situ) PMID:16033648
- Plcg1: (TS22, RNA in situ) PMID:14681479; (TS28, RT-PCR)
- Slco1c1: (TS23, RNA in situ) PMID:16602821; (TS23, RNA in situ) PMID:21267068; 2 more
- Sox2: (TS27, RNA in situ) PMID:15618518; (TS21, RNA in situ) PMID:15618518; 11 more
- Lix1: (TS23, RNA in situ) PMID:12638132; (TS22, RNA in situ) PMID:14681479; 1 more
- Ascl1 (achaete-scute family bHLH transcription factor 1): (TS22, RNA in situ) PMID:14681479; (TS17, RNA in situ) PMID:20059953; 21 more
- Rdh9: (TS23, RT-PCR) PMID:21858141
- Carf: (TS28, knock-in reporter) PMID:24194600
- Sox5: (TS22, RNA in situ) PMID:14681479; (TS28, RT-PCR); 1 more
- Mcm5: (TS19, RNA in situ) PMID:20059953; (TS22, RNA in situ) PMID:14681479; 1 more
- Ddx5: (TS22, RNA in situ) PMID:14681479
- Kcng4: (TS28, knock-in reporter) PMID:24194600
- Pphln1: (TS19, immunohistochemistry) PMID:19621438; (TS19, knock-in reporter) PMID:19621438
- Nrip1: (TS22, RNA in situ) PMID:14681479; (TS22, RNA in situ) PMID:12466854; 3 more
- Syn2: (TS28, RNA in situ) PMID:16602821; (TS23, RNA in situ) PMID:16602821
- Ankub1: (TS28, knock-in reporter) PMID:24194600
- Mcam: (TS28, knock-in reporter) PMID:24194600
- F2rl3: (TS23, RNA in situ) PMID:16602821; (TS28, RNA in situ) PMID:16602821; 1 more
- Cnot9: (TS28, western) PMID:21741365
- Adamts1: (TS22, RNA in situ) PMID:14681479
- Bmp6: (TS19, RNA in situ) PMID:12874124; (TS19, RNA in situ) PMID:16602821; 4 more
- Hsf1: (TS28, knock-in reporter) PMID:24194600
- Tmem35a: (TS23, RNA in situ) PMID:21267068
- H2-Aa: (TS23, RNA in situ) PMID:16602821; (TS28, RNA in situ) PMID:16602821; 1 more
- Hspa4l: (TS28, RT-PCR); (TS23, RNA in situ) PMID:21267068
- Mm2pr: (TS23, RNA in situ) PMID:16602821; (TS28, RNA in situ) PMID:16602821; 1 more
- Gbx2: (TS21, immunohistochemistry) PMID:32792512; (TS22, RNA in situ) PMID:14681479; 4 more
- Igfbp7: (TS28, RT-PCR)
- Ntf3: (TS17, knock-in reporter) PMID:8982156; (TS22, RNA in situ) PMID:14681479
- Nt5c3: (TS22, RNA in situ) PMID:14681479
- Ctnna2: (TS18, immunohistochemistry) PMID:8174789; (TS22, RNA in situ) PMID:14681479
- Nkx2-9: (TS21, RNA in situ) PMID:15618518; (TS22, RNA in situ) PMID:34884468; 4 more
- Cxcr5: (TS23, RNA in situ) PMID:16602821; (TS28, RNA in situ) PMID:16602821; 1 more
- Ptcd2: (TS27, RNA in situ) PMID:16033648
- Pde4b: (TS22, RNA in situ) PMID:14681479
- Lep: (TS28, RT-PCR)
- Adck2: (TS28, knock-in reporter) PMID:24194600
- Icmt: (TS22, RNA in situ) PMID:14681479
- Zfp354a: (TS28, RT-PCR)
- Mir124a-3: (TS28, northern) PMID:15845075; (TS27, northern) PMID:15845075
- Klc1: (TS28, RNA in situ) PMID:16602821; (TS19, RNA in situ) PMID:16602821; 1 more
- Sstr4: (TS28, RT-PCR); (TS28, knock-in reporter) PMID:24194600; 2 more
- Pold3: (TS19, RNA in situ) PMID:16602821; (TS22, RNA in situ) PMID:14681479; 2 more
- Col3a1 (collagen, type III, alpha 1): (TS28, RNA in situ) PMID:16602821
- Zfp524: (TS21, RNA in situ) PMID:15618518
- Kcnh6: (TS28, RNase protection) PMID:14643686
- Gpr161: (TS20, RNA in situ) PMID:23332756
- Igkc: (TS28, RT-PCR)
- Top2b (topoisomerase (DNA) II beta): (TS28, RNA in situ) PMID:16602821; (TS19, RNA in situ) PMID:16602821; 1 more
- Pak6: (TS23, RNA in situ) PMID:16602821; (TS28, RNA in situ) PMID:16602821; 1 more
- Acsl6: (TS22, RNA in situ) PMID:14681479; (TS23, RNA in situ) PMID:21267068
- Pde8b (phosphodiesterase 8B): (TS22, RNA in situ) PMID:14681479
- Grk2: (TS28, RNA in situ) PMID:16602821; (TS23, RNA in situ) PMID:16602821; 1 more
- Bmp5: (TS19, RNA in situ) PMID:16602821; (TS28, RNA in situ) PMID:16602821
- Lama1: (TS20, RNA in situ) PMID:8359228
- Hspg2: (TS28, RT-PCR); (TS17, immunohistochemistry) PMID:12761845
- Usp10: (TS28, RT-PCR)
- Ier5: (TS23, RNA in situ) PMID:16602821; (TS19, RNA in situ) PMID:16602821; 1 more
- Mrps25: (TS28, knock-in reporter) PMID:24194600
- Nedd8 (neural precursor cell expressed, developmentally down-regulated gene 8): (TS19, RNA in situ) PMID:16602821; (TS28, RNA in situ) PMID:16602821; 1 more
- Cds1: (TS22, RNA in situ) PMID:14681479
- Lhx9: (TS27, RNA in situ) PMID:15618518; (TS19, RNA in situ) PMID:16602821; 9 more
- Api5: (TS19, RNA in situ) PMID:16602821; (TS23, RNA in situ) PMID:16602821; 1 more
- Fam184a: (TS23, RNA in situ) PMID:21267068
- Lnx1: (TS22, RNA in situ) PMID:11922143
- Idh3a: (TS22, RNA in situ) PMID:14681479; (TS22, RNA in situ) PMID:17626619
- Cstb: (TS22, RNA in situ) PMID:12466854
- Mras: (TS19, RNA in situ) PMID:18977283
- Tsc22d4: (TS28, RT-PCR) PMID:15895388
- Cpt1c: (TS19, RNA in situ) PMID:16602821; (TS28, RNA in situ) PMID:16602821; 3 more
- Nek6: (TS22, RNA in situ) PMID:14681479
- Mllt11: (TS17, RNA in situ) PMID:24839873
- Eif3c: (TS23, RNA in situ) PMID:16602821; (TS28, RNA in situ) PMID:16602821; 1 more
- Nrp1: (TS28, RNA in situ) PMID:16602821; (TS23, RNA in situ) PMID:32561725; 2 more
- Pold1: (TS22, RNA in situ) PMID:14681479
- Ntm (neurotrimin): (TS19, RNA in situ) PMID:16602821; (TS23, RNA in situ) PMID:16602821; 2 more
- Caskin2: (TS28, knock-in reporter) PMID:24194600
- Hmg20a: (TS21, RNA in situ) PMID:15618518; (TS27, RNA in situ) PMID:15618518
- Myo7a: (TS19, RNA in situ) PMID:16602821; (TS28, RNA in situ) PMID:16602821; 1 more
- Uchl1: (TS22, immunohistochemistry) PMID:14562616; (TS28, RNA in situ) PMID:16602821; 4 more
- Ap4e1: (TS28, knock-in reporter) PMID:24194600
- Spcs2: (TS22, RNA in situ) PMID:14681479
- Nsf: (TS26, western) PMID:37113766; (TS17, western) PMID:37113766; 10 more
- Hoxa9: (TS23, RNA in situ) PMID:16602821; (TS21, RNA in situ) PMID:15618518; 3 more
- Gpatch1: (TS27, RNA in situ) PMID:16033648
- Bdp1: (TS22, RNA in situ) PMID:14681479
- Dad1 (defender against cell death 1): (TS28, RT-PCR)
- Hivep1: (TS21, RNA in situ) PMID:15618518
- Smim8: (TS28, knock-in reporter) PMID:24194600
- Rps27: (TS28, RNA in situ) PMID:16602821; (TS23, RNA in situ) PMID:16602821; 1 more
- Uros (uroporphyrinogen III synthase): (TS22, RNA in situ) PMID:14681479
- Pax1: (TS21, RNA in situ) PMID:15618518
- Tardbp: (TS27, RNA in situ) PMID:16033648; (TS17, knock-in reporter) PMID:20040602
- Ap1g1: (TS28, knock-in reporter) PMID:24194600
- Lingo4: (TS17, RNA in situ) PMID:18848646
- Mag: (TS28, RT-PCR); (TS28, RNA in situ) PMID:16602821; 1 more
- Kitl: (TS22, RNA in situ) PMID:14681479
- Ano1: (TS17, RNA in situ) PMID:19059364; (TS19, RNA in situ) PMID:19059364; 2 more
- Atf5: (TS22, RNA in situ) PMID:14681479
- Tkt: (TS28, RT-PCR); (TS22, RNA in situ) PMID:14681479
- Fam20a: (TS28, knock-in reporter) PMID:24194600
- Nedd9: (TS20, RNA in situ) PMID:18282814; (TS17, RNA in situ) PMID:18282814; 2 more
- AU021063: (TS23, RNA in situ) PMID:21267068
- Dusp22: (TS22, RNA in situ) PMID:14681479
- Ddit3: (TS28, knock-in reporter) PMID:24194600; (TS21, RNA in situ) PMID:15618518
- Ackr4: (TS28, RNA in situ) PMID:16602821; (TS23, RNA in situ) PMID:16602821; 1 more
- Kcnab3: (TS28, knock-in reporter) PMID:24194600; (TS23, RNA in situ) PMID:16602821; 2 more
- Il6ra: (TS28, knock-in reporter) PMID:24194600
- Wnk2: (TS22, RNA in situ) PMID:21733846; (TS23, RNA in situ) PMID:21733846
- Crb1: (TS17, RNA in situ) PMID:11744384; (TS22, RNA in situ) PMID:14681479
- Slc35g1: (TS28, knock-in reporter) PMID:24194600
- Ampd2: (TS22, RNA in situ) PMID:14681479
- Ahi1: (TS28, immunohistochemistry) PMID:18785627; (TS24, immunohistochemistry) PMID:18785627; 3 more

Structure: midbrain
Identifier: EMAPA:16974
Parent terms: part of brain
Child terms with annotated genes: midbrain floor plate (119); midbrain lateral wall (1414); mesencephalic vesicle (17); midbrain roof plate (1799); midbrain meninges (140); cerebral aqueduct (24); midbrain tegmentum (1555); periaqueductal grey (44); midbrain reticular formation (2); midbrain vascular element (9); substantia nigra (122); ventral tegmental area (54); cerebral peduncle (8); mesomere (46)
